Organism: Homo sapiens
Source: DISEASES (Jensen lab), knowledge channel; confidence from 1 to 5

Genes annotated directly (1):
- U7: confidence 5, MedlinePlus

Genes annotated directly: confidence 5, MedlinePlus | confidence 4, UniProtKB-KW (8):
- RNASEH2B (ribonuclease H2 subunit B)
- RNASEH2A (ribonuclease H2 subunit A)
- IFIH1 (interferon induced with helicase C domain 1)
- RNASEH2C (ribonuclease H2 subunit C)
- TREX1 (three prime repair exonuclease 1)
- LSM11 (LSM11, U7 small nuclear RNA associated)
- ADAR (adenosine deaminase RNA specific)
- SAMHD1 (SAM and HD domain containing deoxynucleoside triphosphate triphosphohydrolase 1)

Term: Aicardi-Goutieres syndrome
A syndrome that is a genetically heterogeneous encephalopathy characterized in its most severe form by cerebral atrophy, leukodystrophy, intracranial calcifications, chronic cerebrospinal fluid lymphocytosis, increased CSF alpha-interferon, and negative serologic investigations for common prenatal infections.
Identifier: DOID:0050629
Synonyms: AGS; Cree encephalitis; encephalopathy with basal ganglia calcification; familial infantile encephalopathy with intracranial calcification and chronic cerebrospinal fluid lymphocytosis; pseudotoxoplasmosis syndrome
Parent terms: is a autosomal genetic disease; is a basal ganglia calcification; is a syndrome; is a autoimmune disease of the nervous system; is a Nervous System Malformations
